# regulation of establishment or maintenance of cell polarity

Organism: Gallus gallus
Source: Gene Ontology annotations
Aspect: biological process
Evidence codes: IBA biological aspect of ancestor; IEA electronic annotation

Any process that modulates the frequency, rate or extent of the specification, formation or maintenance of anisotropic intracellular organization or cell growth patterns.

Genes annotated directly (3):
- LLGL1 (LLGL1, scribble cell polarity complex component): involved in, IBA
- LLGL2 (LLGL2, scribble cell polarity complex component): involved in, IBA; IEA
- TEK (TEK receptor tyrosine kinase): involved in, IEA

Further genes annotated to more specific terms (15):
KRIT1, CDH5, DOCK8, ARFGEF1, GSN, RIPOR2, RAP1B, KIF20B, RACK1, ANKFN1, ABL1, SHTN1, ANKFN1L, KANK1, PLEKHG3

Identifier: GO:0032878
Parent terms: is a regulation of cellular process
Regulates: regulates establishment or maintenance of cell polarity
Child terms with annotated genes: regulation of establishment of cell polarity (15)
